Term: hemolytic-uremic syndrome
Species: Homo sapiens
Database: DISEASES (Jensen lab), knowledge channel; confidence from 1 to 5
Description: A kidney disease that is characterized by hemolytic anemia, thrombocytopenia, and renal failure caused by platelet thrombi in the microcirculation of the kidney and other organs.
Identifier: DOID:12554
Synonyms: Gasser's syndrome; Gasser syndrome; haemolytic-uraemic syndrome; typical hemolytic uremic syndrome
Parent terms: is a syndrome; is a uremia; is a hemolytic anemia; is a Thrombotic Microangiopathies
Child terms with annotated genes: atypical hemolytic-uremic syndrome (7)

Genes annotated directly: confidence 4, UniProtKB-KW (11):
C1GALT1C1, CFHR1, CD46, THBD, C3, CFI, DGKE, CFHR5, CFB, CFH, CFHR3
